Organism: Bos taurus
Source: Gene Ontology annotations
Aspect: biological process
Evidence codes: IBA biological aspect of ancestor; IEA electronic annotation; ISS sequence or structural similarity

Genes annotated directly (6):
- A0A3Q1MA43: involved in, IBA
- LOC112441484 (interferon-induced transmembrane protein 3): involved in, IBA
- EIF2AK2 (eukaryotic translation initiation factor 2 alpha kinase 2): involved in, IEA
- IFNAR2 (interferon alpha and beta receptor subunit 2): involved in, ISS
- LOC112444847 (interferon-induced transmembrane protein 1): involved in, IBA
- MX2 (MX dynamin like GTPase 2): involved in, IEA

Further genes annotated to more specific terms (2):
- PDE12 (phosphodiesterase 12)
- IFNAR1 (interferon alpha and beta receptor subunit 1)

GO term: response to interferon-alpha
Any process that results in a change in state or activity of a cell or an organism (in terms of movement, secretion, enzyme production, gene expression, etc.) as a result of an interferon-alpha stimulus. Interferon-alpha is a type I interferon.
Identifier: GO:0035455
Synonyms: response to leukocyte interferon; response to lymphoblast interferon; response to lymphoblastoid interferon
Parent terms: is a response to cytokine
Child terms with annotated genes: cellular response to interferon-alpha (2)
